microRNA set: PcG protein complex
Species: Homo sapiens
Database: miEAA, miRPathDB GO Cellular component mature

microRNAs (20):
hsa-let-7e-5p hsa-miR-101-3p hsa-miR-128-1-5p hsa-miR-15a-5p hsa-miR-15b-5p hsa-miR-181b-5p hsa-miR-195-5p hsa-miR-200b-3p hsa-miR-200c-3p hsa-miR-30b-5p hsa-miR-30c-5p hsa-miR-30d-5p hsa-miR-30e-5p hsa-miR-328-3p hsa-miR-429 hsa-miR-484 hsa-miR-487b-3p hsa-miR-548as-3p hsa-miR-7111-5p hsa-miR-92a-3p
